GO term: response to glucocorticoid
Species: Canis lupus familiaris
Database: Gene Ontology annotations
Description: Any process that results in a change in state or activity of a cell or an organism (in terms of movement, secretion, enzyme production, gene expression, etc.) as a result of a glucocorticoid stimulus. Glucocorticoids are hormonal C21 corticosteroids synthesized from cholesterol with the ability to bind with the cortisol receptor and trigger similar effects. Glucocorticoids act primarily on carbohydrate and protein metabolism, and have anti-inflammatory effects.
Identifier: GO:0051384
Synonyms: response to glucocorticoid stimulus
Parent terms: is a response to corticosteroid
Child terms with annotated genes: response to cortisol (2); cellular response to glucocorticoid stimulus (16); response to dexamethasone (6)
Aspect: biological process
Evidence codes: IEA electronic annotation; ISS sequence or structural similarity

Genes annotated directly (1):
- IL10 (interleukin 10): involved in, ISS

Genes annotated directly: involved in, IEA (7):
- CALCR (calcitonin receptor)
- GHRHR (growth hormone releasing hormone receptor)
- GOT1 (glutamic-oxaloacetic transaminase 1)
- IL1RN (interleukin 1 receptor antagonist)
- IL6 (interleukin 6)
- NR3C1 (nuclear receptor subfamily 3 group C member 1)
- TNF (tumor necrosis factor)

Further genes annotated to more specific terms (16):
- CASP9 (caspase 9)
- SSTR5 (somatostatin receptor 5)
- SLIT3 (slit guidance ligand 3)
- ANXA1 (annexin A1)
- PCK2 (phosphoenolpyruvate carboxykinase 2, mitochondrial)
- TFAP4 (transcription factor AP-4)
- ZFP36L1 (ZFP36 ring finger protein like 1)
- GSK3B (glycogen synthase kinase 3 beta)
- GSK3A (glycogen synthase kinase 3 alpha)
- FAM107A (family with sequence similarity 107 member A)
- ZFP36L2 (ZFP36 ring finger protein like 2)
- KLF9 (KLF transcription factor 9)
- SSTR2 (somatostatin receptor 2)
- PCK1 (phosphoenolpyruvate carboxykinase 1)
- ZFP36 (ZFP36 ring finger protein)
- AQP1 (aquaporin 1)
